Organism: Homo sapiens
Source: Enrichr library GTEx Tissues V8 2023
Set type: genes expressed above or below average in a tissue or tissue sample
Resource: https://gtexportal.org/home/

Up-regulated or higher (100):
ADCY1 AK5 ATRNL1 C11orf87 C1QL3 C3orf80 CABP1 CAMK2A CAMK2N1 CBLN2 CBLN4 CCK CHN1 CNTNAP2 CNTNAP5 COL26A1 CREG2 CTXN3 DLGAP1 DPP10 ELAVL4 ENC1 EPHA5 FAM163B FAM81A
FREM3 FRMPD4 GABBR2 GABRA1 GABRG2 GPR26 GRIN2A GRM5 HAPLN4 HCN1 HECW1 HS6ST3 HTR1A HTR2A HTR3B KCNC2 KCNH1 KCNH5 KCNS1 KCNS2 KCNV1 KCTD16 KIAA1549L KIF3C KIF5A
LINGO1 LRFN2 LRRTM4 MAPK10 MCHR2 MGAT5B MPPED1 NCALD NEFL NELL1 NELL2 NLK NPBWR2 NRCAM NRG3 NXPH2 OLFM1 OLFM3 OPRD1 OR14I1 PCDH8 PCDHA5 PCDHGC5 PDXP PNMA2
POU6F2 PPFIA2 PTPRT R3HDM1 RAB6B RGS4 RIMS3 RORB RPH3A SERPINI1 SGTB SHANK1 SHC3 SLC4A10 SLITRK1 SYT1 SYT13 SYT16 TBR1 TESPA1 TMEM132D USP17L22 VSNL1 VSTM2A ZNF365

Set: Brain - Frontal Cortex (BA9) Female 40-49
